small temporal bone squamous part
Mus musculus, Mouse Genome Informatics, Mammalian Phenotype annotations of single-gene genotypes

reduced size of the anterosuperior portion of the temporal bone that is thin, scale-like, and translucent and forms part of the lateral wall of the cranial vault

Identifier: MP:0030121
Synonyms: decreased squamosal bone size; decreased squamous temporal bone size; reduced squamosal bone size; reduced squamous temporal bone size; small squamosal bone; small squamous bone
Parent terms: is a abnormal temporal bone squamous part morphology
Child terms with annotated genes: short temporal bone squamous part (2); temporal bone squamous part hypoplasia (1)

Genes whose perturbation gives this phenotype (3):
- Alx1 (ALX homeobox 1): Alx1<tm1Crm>/Alx1<tm1Crm> PMID:8673125
- Foxc2 (forkhead box C2): Foxc2<tm1Blh>/Foxc2<tm1Blh> PMID:9106663
- Scube1 (signal peptide, CUB domain, EGF-like 1): Scube1<tm1Rbya>/Scube1<tm1Rbya> PMID:18303018

Further genes annotated to more specific terms (3):
Six1, Twist1, Ece1
